Organism: Homo sapiens
Source: ChEA3 tissue library, liver
Content: genes co-expressed with the factor in samples of this tissue

Co-expressed genes (300):
CCDC69 INTS10 FGL1 SLC44A1 NUP88 MDFIC MBD2 OXNAD1 IL18R1 CPB2 PNRC1 C4BPA PTPN4 SUN2 HERPUD2 IRAK4 JAK1 RAB27A APOH ETFDH LARP7 HCFC2 ZCWPW1 RNFT1 CRYZ
SLAMF6 REPS1 YPEL1 ZBTB49 RASSF5 KLRD1 FYN C9orf43 FNDC4 CUTC RP11-13L2.1 APBB1IP ABHD6 RP11-1082I11.2 RCBTB2 FCRL3 SYTL3 PTPRC SH2D1B KLRF1 RAB2A AC013264.1 ZFAND4 RNF130 RMC1
FCN2 PRKCH APMAP KLRK1 FCMR PTPN22 RBL2 ADRB2 ZFP69 PLCL2 GPHN IL16 CD247 RP11-413E6.2 TENT2 GTPBP10 CES1P1 TMIGD2 TRAPPC10 FAM114A2 MATK C8A SLC9B2 TMEM59 SGK2
RP11-76H14.5 TRBJ1-5 CCL3 MACO1 RP11-762I7.5 KIR3DP1 RP11-804M7.2 SASH3 MANEA TRAPPC2P3 TRAPPC2P4 AC005609.2 HMGB1P22 AOC4P RAP1BP2 USP28 ARAP2 PYHIN1 GFOD1 EIF2B3 IL2RB DUSP1 RP11-654F3.1 DENND2D LYG1
TSKS ABLIM3 CYP7B1 CXXC5 LCK EOMES BTG1 ALOX5AP MTRR CCL4 RASAL3 AOAH BET1P1 NCR3 CD53 GIMAP1-GIMAP5 ACAP1 RP4-742C19.12 CCDC158 LZTFL1 MAT2B RP11-524L6.3 TRGJP C9 INMT-MINDY4
NR1H4 RP11-167N4.4 FCRL6 ANKRD44 NCR1 SKAP1 GZMA ABCA5 CTBS LAT2 AOX1 RP11-277P12.6 TRGC1 S1PR5 IRF8 LAX1 OR10J6P NLRC3 MTCH2 GIMAP6 AC092601.1 C4BPB GU182343.7 TOMM20P2 CYTIP
COLQ CD302 RNF125 SAMD3 HUS1 CCDC38 TXK ITK TRAF3IP3 TRGV10 CST7 SLCO1B7 SMAP2 NGLY1 PVRIG PARP8 ARHGAP9 RP11-23J18.1 ELP4 STAT4 TRAPPC13 TRDJ1 APOBEC3G CD38 TRGV7
GZMOP KLHL2 ARHGAP25 AC008074.1 PTPRCAP RUNX3 TRBJ2-3 ITGAL PEX3 ZNRF2 RP11-483E23.7 EPHB1 CHURC1-FNTB CATSPER3 CD160 TRGV8 TRAPPC8 TRGV9 TRBJ2-1 ANGPTL3 LCP1 KIF19 EIF1P7 TRGJP2 ARSF
CYFIP2 LACTB2 RORA DDX43 IL18RAP NKG7 KIR2DL4 ABCC9 NUDT12 ARPC4-TTLL3 SERPINA3 EFCAB14 TANK KLRG1 TRBC1 ITGB2 PTS KLRB1 GPR171 AC006989.2 CD96 MRPS22 MRPL39 CLOCK CD200R1
PTGDR ZDHHC20P1 RP11-493E3.2 FGR FHIP2A RPL21P38 RP11-95M15.2 CD244 ID2 LYST GOLGA5 AC010518.2 CST2P1 ENPP4 RP11-282M24.1 ARHGAP30 MAPRE3 PTGER4 MYBL1 EBF3 RP11-286N22.8 TMEM176B MYNN TRBJ1-4 TRBJ1-1
IL12RB2 TRBJ2-2 CMC1 RASGEF1B CTD-2320J21.1 RP11-1094M14.7 ACMSD AURKC CYRIB GCKR OR51H1 TRGJP1 PIK3R5 ZFP36L2 KLRC4-KLRK1 RP11-10A2.1 MTIF3 KLRC4 CD79B RP11-182I10.2 KLRC2 SH2D2A SLC2A10 TRAJ34 FOS
PNPLA4 SPATA13 ASIP KLRC1 SH2D6 FASLG TRDC TDRD3 ACAD11 ACSL1 AC004824.1 AC004824.2 CRY1 PITPNC1 ZNF572 FTH1P22 TBC1D10C RP11-419M24.4 PRF1 TMSB10P1 STK10 KDSR SUMO2P5 RAC2 IRF1

Transcription factor: ARNTL (basic helix-loop-helix ARNT like 1)
